GO term: regulation of actin nucleation
Species: Caenorhabditis elegans
Database: Gene Ontology annotations
Description: Any process that modulates the frequency, rate or extent of actin nucleation, the initial step in the formation of an actin filament in which actin monomers combine to form a new filament.
Identifier: GO:0051125
Parent terms: is a regulation of actin filament organization
Regulates: regulates actin nucleation
Child terms with annotated genes: regulation of Arp2/3 complex-mediated actin nucleation (7); negative regulation of actin nucleation (1); positive regulation of actin nucleation (1)
Aspect: biological process
Evidence codes: IBA biological aspect of ancestor

Genes annotated directly (1):
- wshc-5 (WASH complex subunit strumpellin): involved in, IBA

Further genes annotated to more specific terms (7):
F54C8.7, Y50D7A.10, Y57G11C.22, wve-1, crml-1, wsp-1, Y57G11C.1147
